# BRX1

Organism: Saccharomyces cerevisiae
Source: YeastEnrichr library PPI Hubs BioGRID 2018
Set type: interaction partners of the named gene

Genes (92):
APM1, BFR1, BMS1, BRE5, CIC1, CRM1, DBP10, DBP2, DHH1, DPB3, DRS1, EBP2, ERB1, ESA1, GAR1, GCN5, GIS2, HAS1, HHT1, HHT2, HTA2, HTZ1, IMD4, LOC1, MAK11,
MAK21, MMS22, MRT4, NIP7, NOC2, NOC3, NOC4, NOG1, NOP12, NOP15, NOP16, NOP2, NOP4, NOP58, NOP7, NSA1, NUG1, ORC1, PAB1, PDP3, PKH2, PRP43, PUF6, PWP1, PWP2,
RIX1, RIX7, RLP24, RLP7, RPA135, RPC82, RPF1, RPF2, RPL13A, RPL15A, RPL20A, RPL23A, RPL25, RPL27A, RPL3, RPL5, RPL7B, RPL8A, RPL8B, RRP1, RRP14, RRP15, RRP17, RRP5, RRS1,
RTT103, SBA1, SBP1, SGV1, SPB4, SPT7, SSB2, SSF1, TIF6, TYC1, UBP10, UBP3, ULP2, UTP22, UTP7, VAM6, YTM1
